# Superficial gastritis

Organism: Homo sapiens
Source: DisGeNET, all sources
Class: Disease or Syndrome

Score below 0.1, mostly text-mined (17):
- PTGS2 (prostaglandin-endoperoxide synthase 2)
- CDKN2A (cyclin dependent kinase inhibitor 2A)
- HLA-DQA1 (major histocompatibility complex, class II, DQ alpha 1)
- MMP1 (matrix metallopeptidase 1)
- MT-CO2 (mitochondrially encoded cytochrome c oxidase II)
- CLDN11 (claudin 11)
- PGC (progastricsin)
- SPP1 (secreted phosphoprotein 1)
- STAT3 (signal transducer and activator of transcription 3)
- TIMP1 (TIMP metallopeptidase inhibitor 1)
- PCDH17 (protocadherin 17)
- GKN1 (gastrokine 1)
- SAT2 (spermidine/spermine N1-acetyltransferase family member 2)
- PGA3 (pepsinogen A3)
- HOTAIR (HOX transcript antisense RNA)
- MTCO2P12 (MT-CO2 pseudogene 12)
- H3P10 (H3 histone pseudogene 10)

UMLS: C0267159
